Shewanella amazonensis SB2B: curated Gene Ontology annotations
Source: UniProt-GOA
Evidence codes: IPI physical interaction; ISS sequence or structural similarity

glycerol kinase activity (molecular function, GO:0004370)
- glpK (Glycerol kinase): enables, ISS

protein binding (molecular function, GO:0005515)
- Sama_0787 (Peptidase A1 domain-containing protein): enables, IPI with UniProtKB:P01317 PMID:21749650

protein homodimerization activity (molecular function, GO:0042803)
- hemF (Oxygen-dependent coproporphyrinogen-III oxidase): enables, ISS

transaldolase activity (molecular function, GO:0004801)
- tal (Transaldolase): enables, ISS

glycerol metabolic process (biological process, GO:0006071)
- glpK: involved in, ISS
